Organism: Homo sapiens
Source: Enrichr library PhenGenI Association 2021
Set type: genes mapped to variants associated with a trait
Resource: https://www.ncbi.nlm.nih.gov/gap/phegeni

Genes (102):
ARHGAP16P ARHGAP26-IT1 ARL2BPP7 BANK1 BLM BMP5 BMP6 BUD13 BZW1P2 C1QL2 CACNA2D3 CNTN5 CNTNAP2 COL4A4 CPS1 CSMD1 CYBC1 DERL1 DYNC1I2 EDN1 EEF1A1P2 EIF4BP1 F2 GATAD2A GLRX3
GMIP GNPATP GRM7 HIVEP1 HMGCLL1 HRH2 IZUMO3 JADE2 JAZF1 KLHL29 LINC00290 LINC00977 LINC01163 LINC01250 LINC01254 LINC01310 LOC101929003 LSAMP-AS1 LTBP1 MAML3 MARCO MEGF10 MGMT MIR3686 MIR378C
MNAT1 MRPS36P1 MRPS5P3 MTND3P4 NCAN NDST3 NPM1P11 NPM1P17 NR3C1 NT5C3AP1 OR13C6P OR13C7 PBX4 PLXNA4 PPP3CA-DT PRC1 PRC1-AS1 PSMC1P12 RBM47 RCAN2 RIN2 RNA5SP102 RNA5SP142 RNA5SP173 RNA5SP347
RNA5SP450 RNA5SP56 RNA5SP87 RNY4P5 RPL15P15 RPL21P38 RPL23AP52 RPL31P32 RPL34-DT RPL35P8 RPL7P59 RPS27AP16 SCARB1 SEL1L SEMA5A SFXN1 SNX29 TBC1D31 TBX18 TCF7 TENM4 THSD7B TNFAIP8 TUSC1 VIPR1
YWHAZP2 ZHX2

Gene set: alpha-Tocopherol
